Organism: Homo sapiens
Source: DSigDB
Evidence: ChEMBL activity

Targets (3):
- ALOX15 (arachidonate 15-lipoxygenase): Potency 15848.9 nM
- CYP3A4 (cytochrome P450 family 3 subfamily A member 4): Potency 1995.3 nM
- MAPK1 (mitogen-activated protein kinase 1): Potency 3981.1 nM

Compound: Relcovaptan
